Organism: Homo sapiens
Source: Harmonizome dataset GO Biological Process Annotations 2023
Set type: biological process
Association: gene-biological process associations from curated gene annotations
Measurement: association by literature curation

Genes (7):
ABCC1 ABCC11 SLC25A33 SLC25A36 EPG5 SLC25A19 ABCC5

Gene list: nucleotide transport
The directed movement of a nucleotide, any compound consisting of a nucleoside that is esterified with (ortho)phosphate, into, out of or within a cell. (Gene Ontology, GO_0006862)
Link: http://amigo.geneontology.org/amigo/term/GO_0006862
